Organism: Homo sapiens
Source: DisGeNET, all sources
Class: Disease or Syndrome

Score 0.3 or more (4):
- CRYAA (crystallin alpha A)
- CRYBA2 (crystallin beta A2)
- CRYBB3 (crystallin beta B3)
- CRYGB (crystallin gamma B)

Score 0.1 to 0.3 (4):
COL4A3, CRP, HSF4, IL6

Score below 0.1, mostly text-mined (117):
- ACE (angiotensin I converting enzyme)
- IL10 (interleukin 10)
- KLK3 (kallikrein related peptidase 3)
- COPD (Pulmonary disease, chronic obstructive, severe early-onset)
- HMGB1 (high mobility group box 1)
- TNF (tumor necrosis factor)
- ALB (albumin)
- CXCL8 (C-X-C motif chemokine ligand 8)
- AR (androgen receptor)
- CHI3L1 (chitinase 3 like 1)
- COL4A5 (collagen type IV alpha 5 chain)
- IL1B (interleukin 1 beta)
- IL1RN (interleukin 1 receptor antagonist)
- CXCL10 (C-X-C motif chemokine ligand 10)
- IRF5 (interferon regulatory factor 5)
- MBL2 (mannose binding lectin 2)
- MMP9 (matrix metallopeptidase 9)
- PLAG1 (PLAG1 zinc finger)
- PROS1 (protein S)
- PTX3 (pentraxin 3)
- CCL18 (C-C motif chemokine ligand 18)
- SFTPD (surfactant protein D)
- TIMP1 (TIMP metallopeptidase inhibitor 1)
- TLR4 (toll like receptor 4)
- VDR (vitamin D receptor)
- NPEPPS (aminopeptidase puromycin sensitive)
- PSAT1 (phosphoserine aminotransferase 1)
- SLC2A10 (solute carrier family 2 member 10)
- BTBD8 (BTB domain containing 8)
- MIR184 (microRNA 184)
- A2M (alpha-2-macroglobulin)
- ADM (adrenomedullin)
- ANXA11 (annexin A11)
- APOB (apolipoprotein B)
- ARG1 (arginase 1)
- AVP (arginine vasopressin)
- BCHE (butyrylcholinesterase)
- BCL2 (BCL2 apoptosis regulator)
- BDNF (brain derived neurotrophic factor)
- BGLAP (bone gamma-carboxyglutamate protein)
- CAMP (cathelicidin antimicrobial peptide)
- CD28 (CD28 molecule)
- CDKN2A (cyclin dependent kinase inhibitor 2A)
- CEBPD (CCAAT enhancer binding protein delta)
- CCR5 (C-C motif chemokine receptor 5)
- CTAG1B (cancer/testis antigen 1B)
- CYP1A1 (cytochrome P450 family 1 subfamily A member 1)
- DDX3X (DEAD-box helicase 3 X-linked)
- DPP4 (dipeptidyl peptidase 4)
- EGFR (epidermal growth factor receptor)
- ERBB3 (erb-b2 receptor tyrosine kinase 3)
- FAAH (fatty acid amide hydrolase)
- FCGR2A (Fc gamma receptor IIa)
- FCGR3A (Fc gamma receptor IIIa)
- FCGR3B (Fc gamma receptor IIIb)
- FCN2 (ficolin 2)
- FGF1 (fibroblast growth factor 1)
- FGF2 (fibroblast growth factor 2)
- GRN (granulin precursor)
- HOXB7 (homeobox B7)
- TNC (tenascin C)
- IFNG (interferon gamma)
- IGHG1 (immunoglobulin heavy constant gamma 1 (G1m marker))
- IL1A (interleukin 1 alpha)
- IL13 (interleukin 13)
- INSRR (insulin receptor related receptor)
- KRAS (KRas proto-oncogene, GTPase)
- MEFV (MEFV innate immunity regulator, pyrin)
- MUC1 (mucin 1, cell surface associated)
- SERPINE1 (serpin family E member 1)
- PTPRC (protein tyrosine phosphatase receptor type C)
- CCL22 (C-C motif chemokine ligand 22)
- SDC4 (syndecan 4)
- SFTPB (surfactant protein B)
- SLC7A4 (solute carrier family 7 member 4)
- SMPD1 (sphingomyelin phosphodiesterase 1)
- SPP1 (secreted phosphoprotein 1)
- TAT (tyrosine aminotransferase)
- TGM2 (transglutaminase 2)
- TLR2 (toll like receptor 2)
- TNFRSF1B (TNF receptor superfamily member 1B)
- TP53 (tumor protein p53)
- VEGFA (vascular endothelial growth factor A)
- VIP (vasoactive intestinal peptide)
- ARHGEF5 (Rho guanine nucleotide exchange factor 5)
- CSRP3 (cysteine and glycine rich protein 3)
- IKBKG (inhibitor of nuclear factor kappa B kinase regulatory subunit gamma)
- RNGTT (RNA guanylyltransferase and 5'-phosphatase)
- TIMELESS (timeless circadian regulator)
- ARTN (artemin)
- SMC3 (structural maintenance of chromosomes 3)
- NDRG1 (N-myc downstream regulated 1)
- SLC9A6 (solute carrier family 9 member A6)
- HEY2 (hes related family bHLH transcription factor with YRPW motif 2)
- GABARAPL1 (GABA type A receptor associated protein like 1)
- SPATS2L (spermatogenesis associated serine rich 2 like)
- FGF21 (fibroblast growth factor 21)
- SLC17A5 (solute carrier family 17 member 5)
- HAVCR1 (hepatitis A virus cellular receptor 1)
- PCA3 (prostate cancer associated 3)
- TLR9 (toll like receptor 9)
- SLC9D1 (solute carrier family 9 member D1)
- ACKR3 (atypical chemokine receptor 3)
- MLIP (muscular LMNA interacting protein)
- BIRC8 (baculoviral IAP repeat containing 8)
- NLRP3 (NLR family pyrin domain containing 3)
- DCD (dermcidin)
- CTAG1A (cancer/testis antigen 1A)
- EPHA6 (EPH receptor A6)
- CRIP3 (cysteine rich protein 3)
- MIR146A (microRNA 146a)
- MIR222 (microRNA 222)
- MIR384 (microRNA 384)
- SFTPA1 (surfactant protein A1)
- SFTPA2 (surfactant protein A2)
- AK6 (adenylate kinase 6)
- H3P10 (H3 histone pseudogene 10)

Disease: CATARACT, ANTERIOR POLAR
UMLS: C1855179
